# Familial Hyperparathyroidism

Organism: Homo sapiens
Source: Harmonizome dataset DisGeNET Gene-Disease Associations
Set type: disease
Association: gene-disease associations curated from genetic association studies
Measurement: genetic association by data aggregation from genome-wide association and other genetic association studies

Genes (7):
- AP2S1 (adaptor related protein complex 2 subunit sigma 1)
- CASR (calcium sensing receptor)
- CDC73 (cell division cycle 73)
- CDKN1B (cyclin dependent kinase inhibitor 1B)
- GNA11 (G protein subunit alpha 11)
- MEN1 (menin 1)
- RET (ret proto-oncogene)

Link: https://www.disgenet.org/browser/0/1/0/C0271846
